ly294002
Homo sapiens, Harmonizome dataset Phosphosite Textmining Biological Term Annotations

Set type: biological term
Association: protein-biological term associations by occurrence of biological term in abstracts of publications describing phosphosite on protein
Measurement: association by text-mining

Genes (116):
ADRB2, AKT1, AKT2, ALK, AR, ARAF, ATM, BAD, BAX, BCL2L11, BRAF, BTK, CDK1, CDK2, CDKN1A, CDKN1B, CFL1, CHUK, CNGB3, CREB1, CTNNB1, DAB1, EGFR, EIF4B, EIF4E,
EIF4EBP1, EP300, EPOR, ESR1, ETS2, EZR, FOXO1, FOXO3, GAP43, GSK3A, GSK3B, H2AX, IFI16, IKBKB, IRAK1, IRS1, ITPR1, JAK2, JUN, KCNJ11, LIMK1, LIMK2, MAP2K1, MAP2K4, MAP3K11,
MAP3K5, MAPK1, MAPK14, MAPK3, MAPK8, MDM2, MET, MSN, MTOR, MYL12B, NDRG1, NFE2L2, NFKBIA, NOS3, PAWR, PDE3B, PDGFRB, PDPK1, PFKFB2, PIK3CD, PIK3R1, PIM1, PLA2G4A, POLR2A, PPP1R12A,
PPP1R14A, PRKAA1, PRKCD, PRKCI, PRKCZ, PRKDC, PTEN, PTK2, PTK2B, PXN, RAC1, RAF1, RB1, RDX, RELA, RNF11, RPLP2, RPS6, RPS6KA1, RPS6KB1, RPS6KB2, SGK1, SHC1, SLC9A3, SMAD2,
SRC, STAT1, STAT3, STAT5A, STAT5B, STAT6, STK4, SYN1, SYTL1, TBC1D1, TP53, TP53RK, VAV2, VCP, WEE1, WNK1
